# membrane insertase activity

Organism: Bos taurus
Source: Gene Ontology annotations
Aspect: molecular function
Evidence codes: IBA biological aspect of ancestor; IEA electronic annotation; ISS sequence or structural similarity

Binds transmembrane domain-containing proteins and mediates their integration into a membrane.

Genes annotated directly (16):
- EMC10 (ER membrane protein complex subunit 10): contributes to, ISS; IBA
- MTCH2 (mitochondrial carrier 2): enables, ISS; IEA
- EMC9 (ER membrane protein complex subunit 9): contributes to, IBA; IEA
- LOC112447392 (ER membrane protein complex subunit 5-like): contributes to, IBA
- TIMM22 (translocase of inner mitochondrial membrane 22): enables, IEA
- MMGT1 (membrane magnesium transporter 1): contributes to, ISS; IBA
- EMC1 (ER membrane protein complex subunit 1): contributes to, IBA; IEA
- OXA1L (OXA1L mitochondrial inner membrane protein): enables, IEA; ISS (part of protein insertion into mitochondrial inner membrane from matrix; occurs in mitochondrial inner membrane); IBA
- EMC3 (ER membrane protein complex subunit 3): contributes to, ISS; IBA; IEA
- EMC7 (ER membrane protein complex subunit 7): contributes to, ISS
- EMC4 (ER membrane protein complex subunit 4): contributes to, ISS; IEA
- A0AAA9S621: enables, IEA
- A0A3Q1NMV1: contributes to, IBA
- EMC6 (ER membrane protein complex subunit 6): contributes to, IBA; IEA; ISS
- EMC2 (ER membrane protein complex subunit 2): contributes to, IEA; ISS; IBA
- EMC8 (ER membrane protein complex subunit 8): contributes to, IBA; IEA; ISS

Identifier: GO:0032977
Parent terms: is a protein carrier activity
